G95977AE
Homo sapiens, Harmonizome dataset GlyGen Glycosylated Proteins

Link: https://glygen.org/glycan/G95977AE
Set type: glycan
Association: protein-ligand (chemical) associations curated from protein association studies
Measurement: association by literature curation

Genes (42):
- A2M (alpha-2-macroglobulin)
- ADAM15 (ADAM metallopeptidase domain 15)
- AHSG (alpha 2-HS glycoprotein)
- AZGP1 (alpha-2-glycoprotein 1, zinc-binding)
- BGN (biglycan)
- CD59 (CD59 molecule (CD59 blood group))
- CLU (clusterin)
- CP (ceruloplasmin)
- CREG1 (cellular repressor of E1A stimulated genes 1)
- CTSC (cathepsin C)
- DCN (decorin)
- DNASE1 (deoxyribonuclease 1)
- DSG2 (desmoglein 2)
- EFNA3 (ephrin A3)
- F3 (coagulation factor III, tissue factor)
- FMOD (fibromodulin)
- GLG1 (golgi glycoprotein 1)
- HP (haptoglobin)
- HPX (hemopexin)
- IGHA2 (immunoglobulin heavy constant alpha 2 (A2m marker))
- ITIH4 (inter-alpha-trypsin inhibitor heavy chain 4)
- KLK3 (kallikrein related peptidase 3)
- LTF (lactotransferrin)
- LUM (lumican)
- MMP1 (matrix metallopeptidase 1)
- NPNT (nephronectin)
- NRG1 (neuregulin 1)
- OLFML3 (olfactomedin like 3)
- ORM1 (orosomucoid 1)
- ORM2 (orosomucoid 2)
- PAEP (progestagen associated endometrial protein)
- PIGR (polymeric immunoglobulin receptor)
- PRELP (proline and arginine rich end leucine rich repeat protein)
- PROC (protein C, inactivator of coagulation factors Va and VIIIa)
- PROM1 (prominin 1)
- PSAP (prosaposin)
- PTGDS (prostaglandin D2 synthase)
- SERPINA1 (serpin family A member 1)
- SERPINA3 (serpin family A member 3)
- THBS1 (thrombospondin 1)
- TIMP1 (TIMP metallopeptidase inhibitor 1)
- UMOD (uromodulin)
